GO term: neuron spine
Species: Bos taurus
Database: Gene Ontology annotations
Description: A small membranous protrusion, often ending in a bulbous head and attached to the neuron by a narrow stalk or neck.
Identifier: GO:0044309
Parent terms: is a neuron projection
Child terms with annotated genes: dendritic spine (79); axonal spine (1)
Aspect: cellular component
Evidence codes: IBA biological aspect of ancestor; IEA electronic annotation; ISS sequence or structural similarity

Genes annotated directly (4):
- DLG4 (discs large MAGUK scaffold protein 4): located in, IEA
- HOMER1 (homer scaffold protein 1): located in, ISS
- PALM (paralemmin): is active in, IBA | located in, IEA
- SLC9A5 (solute carrier family 9 member A5): located in, IEA

Further genes annotated to more specific terms (77):
- PDLIM4 (PDZ and LIM domain 4)
- MPP2 (MAGUK p55 scaffold protein 2)
- SORCS2 (sortilin related VPS10 domain containing receptor 2)
- FMR1 (Fragile X messenger ribonucleoprotein 1)
- GPHN (gephyrin)
- NOS1 (nitric oxide synthase 1)
- FRMPD4 (FERM and PDZ domain containing 4)
- DTNBP1 (dystrobrevin binding protein 1)
- SEPTIN11 (septin 11)
- ASIC2 (acid sensing ion channel subunit 2)
- NGFR (nerve growth factor receptor)
- PTPRO (protein tyrosine phosphatase receptor type O)
- ABHD17A (abhydrolase domain containing 17A, depalmitoylase)
- ABHD17C (abhydrolase domain containing 17C, depalmitoylase)
- CAMK2A (calcium/calmodulin dependent protein kinase II alpha)
- ABR (ABR activator of RhoGEF and GTPase)
- PTCHD1 (patched domain containing 1)
- ANKS1B (ankyrin repeat and sterile alpha motif domain containing 1B)
- ATP6AP2 (ATPase H+ transporting accessory protein 2)
- PPP3CA (protein phosphatase 3 catalytic subunit alpha)
- SRGAP2 (SLIT-ROBO Rho GTPase activating protein 2)
- ABHD17B (abhydrolase domain containing 17B, depalmitoylase)
- EEA1 (early endosome antigen 1)
- ZDHHC12 (zinc finger DHHC-type palmitoyltransferase 12)
- SHISA9 (shisa family member 9)
- STRN (striatin)
- GRIA2 (glutamate ionotropic receptor AMPA type subunit 2)
- DRD1 (dopamine receptor D1)
- DAGLA (diacylglycerol lipase alpha)
- KCND1 (potassium voltage-gated channel subfamily D member 1)
- BLOC1S6 (biogenesis of lysosomal organelles complex 1 subunit 6)
- CLCN2 (chloride voltage-gated channel 2)
- SHANK3 (SH3 and multiple ankyrin repeat domains 3)
- F1MHU6
- ADGRB1 (adhesion G protein-coupled receptor B1)
- RPH3A (rabphilin 3A)
- DRD5 (dopamine receptor D5)
- PSD (pleckstrin and Sec7 domain containing)
- PALMD (palmdelphin)
- GPM6A (glycoprotein M6A)
- SHISA8 (shisa family member 8)
- SHANK1 (SH3 and multiple ankyrin repeat domains 1)
- KCND2 (potassium voltage-gated channel subfamily D member 2)
- OPHN1 (oligophrenin 1)
- FXR1 (FMR1 autosomal homolog 1)
- CDK5R1 (cyclin dependent kinase 5 regulatory subunit 1)
- GIPC1 (GIPC PDZ domain containing family member 1)
- GRIA3 (glutamate ionotropic receptor AMPA type subunit 3)
- LZTS1 (leucine zipper tumor suppressor 1)
- AKAP5 (A-kinase anchoring protein 5)
- CRIPT (CXXC repeat containing interactor of PDZ3 domain)
- DOCK10 (dedicator of cytokinesis 10)
- ICAM5 (intercellular adhesion molecule 5)
- NR1D2 (nuclear receptor subfamily 1 group D member 2)
- GRIN2A (glutamate ionotropic receptor NMDA type subunit 2A)
- GRIA1 (glutamate ionotropic receptor AMPA type subunit 1)
- SYNPO (synaptopodin)
- KCNA4 (potassium voltage-gated channel subfamily A member 4)
- ALS2 (alsin Rho guanine nucleotide exchange factor ALS2)
- GPER1 (G protein-coupled estrogen receptor 1)
- CTTNBP2 (cortactin binding protein 2)
- ARHGAP44 (Rho GTPase activating protein 44)
- LRRC7 (leucine rich repeat containing 7)
- TRPV1 (transient receptor potential cation channel subfamily V member 1)
- ADORA1 (adenosine A1 receptor)
- TENM2 (teneurin transmembrane protein 2)
- BCR (BCR activator of RhoGEF and GTPase)
- SEZ6 (seizure related 6 homolog)
- RHOA (ras homolog family member A)
- SYNDIG1 (synapse differentiation inducing 1)
- DGKI (diacylglycerol kinase iota)
- NTRK2 (neurotrophic receptor tyrosine kinase 2)
- PTEN (phosphatase and tensin homolog)
- PRKAR2B (protein kinase cAMP-dependent type II regulatory subunit beta)
- FARP1 (FERM, ARH/RhoGEF and pleckstrin domain protein 1)
- NR1D1 (nuclear receptor subfamily 1 group D member 1)
- GRID2 (glutamate ionotropic receptor delta type subunit 2)
